microRNA set: VWC2
Species: Homo sapiens
Database: miEAA, miRTarBase mature

microRNAs (11):
- hsa-miR-122-5p
- hsa-miR-1307-3p
- hsa-miR-143-5p
- hsa-miR-3135b
- hsa-miR-3652
- hsa-miR-4430
- hsa-miR-4638-5p
- hsa-miR-504-3p
- hsa-miR-5190
- hsa-miR-5698
- hsa-miR-6499-3p
